# vacuolar morphology: abnormal

Organism: Saccharomyces cerevisiae S288C
Source: Saccharomyces Genome Database phenotype annotations
Further genes annotated only to more specific terms: 2502

The size, shape, or appearance of the vacuole.

Genes whose perturbation gives this phenotype (181):
- ACT1: reduction of function, classical genetics PMID:22753406
- ADY4: overexpression, classical genetics PMID:21777356
- APL2: null, classical genetics PMID:17003107
- APL4 (AP-1 complex subunit gamma): null, classical genetics PMID:17003107
- ARF1: null, classical genetics PMID:20043226
- ARL1: null, classical genetics, vacuole fragmentation increased PMID:20841378; overexpression, classical genetics PMID:21777356
- ARL3: null, classical genetics, vacuole fragmentation increased PMID:20841378
- ARP6: null, classical genetics, large vacuole lobe surrounded by much smaller lobes PMID:12134085
- ARV1 (sterol homeostasis protein ARV1): null, classical genetics PMID:15173322
- ATG15 (triglyceride lipase ATG15): overexpression, classical genetics PMID:21777356; null, classical genetics, early stationary phase, vacuoles accumulate multiple large, 200-400 nm vesicles in early stationary phase cells PMID:34088313
- ATG18: null, classical genetics, enlarged vacuoles PMID:15103325; overexpression, classical genetics, enlarged vacuoles PMID:15103325; null, classical genetics, osmotic stess (0.4 M NaCl), vacuoles are enlarged and mostly single-lobed, indicating a failure to fragment PMID:18769150; 1 more
- ATG21: null, classical genetics, osmotic stess (0.4 M NaCl), vacuoles are enlarged and mostly single-lobed, indicating a failure to fragment PMID:18769150
- ATG26: null, classical genetics, vacuoles are fragmented PMID:26116408
- ATG3: overexpression, classical genetics, nitrogen starvation, overexpression causes vacuolar fragmentation during nitrogen starvation; also happens in EC1118 wine PMID:30120525
- ATG4 (cysteine protease ATG4): overexpression, classical genetics, nitrogen starvation, overexpression causes vacuolar fragmentation during nitrogen starvation; also happens in EC1118 wine PMID:30120525
- ATG8: null, classical genetics, early stationary phase, accumulates intravacuolar structures; 83% were large, 500-1000 nm vesicle-like structures and 5% wer PMID:34088313; reduction of function, classical genetics, early stationary phase, majority of cells accumulate intravacuolar vesicle-like structures in early stationary phase cells PMID:34088313
- AVT7: overexpression, classical genetics PMID:21777356
- BEM1 (phosphatidylinositol-3-phosphate-binding protein BEM1): null, homozygous diploid, vacuolar fragmentation increased from ~12% in wt cells to 50% in the null mutant; disproportionately PMID:16230527; null, classical genetics, vacuoles are fragmented PMID:16854988
- BNI4: overexpression, classical genetics PMID:21777356
- BOR1: null, classical genetics, vacuolar fragmentation PMID:16565073
- BRE4 (Bre4p): null, classical genetics, fragmented vacuoles PMID:11378903
- BRO1: overexpression, classical genetics PMID:21777356
- BUL1: overexpression, classical genetics PMID:21777356
- CBK1: activation, classical genetics, accumulate large vacuoles and display increased cell lysis PMID:19967545
- CCT7: reduction of function, classical genetics, vacuoles are more pronounce than in wt cells PMID:34047865
- CCZ1: null, classical genetics, multiple small vacuoles PMID:11069774; null, classical genetics, vacuoles are fragmented PMID:19700218; null, classical genetics, multiple small vacuoles PMID:24413168
- CDC1: conditional, classical genetics, elevated temperature (37°C), many cells contain clusters of vacuolar fragments PMID:11285273
- CDC34: overexpression, classical genetics PMID:21777356
- CHC1: null, classical genetics, increased vacuolar fragmentation PMID:27062026
- CHO1: null, classical genetics PMID:8026579
- CLB6: overexpression, classical genetics PMID:21777356
- CLN3: activation, classical genetics, reduced vacuolar size and reduced vacuolar fragmentation in cells expressing the stabilized form of  PMID:16230527; null, homozygous diploid, vacuolar fragmentation increased from ~12% in wt cells to 50% in the null mutant; disproportionately PMID:16230527
- CMR2: null, classical genetics, Larger sized vacuoles are more frequently observed in null mutant than in wild type PMID:35766356; overexpression, classical genetics, Vacuoles highly fragmented; single vacuole containing cells are about 3x lower than wild type, while PMID:35766356
- CSI1: null, classical genetics, enlarged cells containing a single enlarged vacuole; vacuolar membrane invagination, with a morpholo PMID:32077151
- CSN9: null, classical genetics, enlarged cells with 2-3 medium sized vacuoles (fragmentation); vacuolar membrane invagination, with  PMID:32077151
- DID4: overexpression, classical genetics PMID:21777356
- DOP1 (Dop1p): conditional, classical genetics, elevated temperature (37°C), vacuolar fragmentation PMID:16301316
- DSC3: overexpression, classical genetics PMID:21777356
- ECM7 (Ecm7p): overexpression, classical genetics PMID:21777356
- EGH1: null, classical genetics, vacuoles are fragmented PMID:26116408
- ENO1: null, classical genetics, vacuolar fragmentation PMID:16565073
- ENO2: null, classical genetics, vacuolar fragmentation PMID:16565073
- ENV11: null, classical genetics, increased vacuolar fragmentation PMID:21912603
- ENV9: null, classical genetics, decrease in fragmented vacuoles compared to wild-type; prominent vacuoles contain lumenal vesicles PMID:21912603
- ERG25: repressible, classical genetics, vacuolar fragmentation PMID:16565073
- ERV14: null, classical genetics, YNB, altered vacuolar morphology with increased fragmentation using transmission electron microscopy; ave PMID:42026727
- EXO5: null, classical genetics PMID:10628851
- FAB1: conditional, classical genetics, elevated temperature (37°C), enlarged vacuoles; defects in acidification; >90% with a single large vacuole PMID:7663021; null, classical genetics, permissive temperature (23°C), enlarged vacuoles; defects in acidification PMID:7663021; conditional, classical genetics, elevated temperature (37°C), class III mutant cells contain dramatically enlarged (swollen), unlobed vacuoles at elevated tempera PMID:9372916; 13 more
- FHN1: null, classical genetics, stationary, increased number of fragmented vacuoles with delayed vacuolar fusion; vacuoles are smaller than wt a PMID:33114062
- FIG4 (phosphatidylinositol-3,5-bisphosphate 5-phosphatase): null, classical genetics, enlarged, unlobed vacuoles relative to the small multilobed vacuoles present in wt cells PMID:16492811; null, classical genetics, enlarged vacuoles PMID:17572665
- FRE6: null, classical genetics, vacuolar morphology is normal under standard conditions, but normal under standard conditions but va PMID:22912585
- FRK1: overexpression, classical genetics PMID:21777356
- GAS1: null, classical genetics PMID:20102600
- GET4: null, classical genetics, increased vacuolar fragmentation PMID:21912603
- GEX1: overexpression, classical genetics, vacuoles are fragmented PMID:21490148
- GIC1 (Gic1p): overexpression, classical genetics PMID:21777356
- GTS1 (Gts1p): null, classical genetics, fragmented vacuoles PMID:17449140
- GVP36: null, classical genetics, cells exhibit several small vacuoles rather than one large one PMID:18156177
- GYP7: null, classical genetics, decreased percentage of cells with multilobed vacuoles; indicates decreased vacuolar fragmentation PMID:18809726; overexpression, classical genetics, increased percentage of cells with multilobed vacuoles; indicates severe vacuolar fragmentation cons PMID:18809726
- HFL1 (Hfl1p): null, classical genetics, early stationary phase, accumulate intravacuolar structures with large, 300-600 nm vesicle-like structures in early stationa PMID:34088313
- HHY1: null, classical genetics PMID:20043226
- IFA38: overexpression, classical genetics PMID:21777356
- IML1: null, classical genetics, nitrogen starvation, significant vacuolar fragmentation; vacuolar fusion is inhibited PMID:25073740
- INP52: null, classical genetics, slight distortion in vacuolar membranes PMID:9438131
- INP53: null, classical genetics, slight distortion in vacuolar membranes PMID:9438131; null, classical genetics, vacuole is fragmented PMID:10029994; null, classical genetics, irregular shape PMID:9560389
- IVY1: overexpression, classical genetics, vacuolar fragmentation PMID:12553664; overexpression, classical genetics PMID:21777356
- KCS1: null, classical genetics PMID:10827188; null, classical genetics PMID:11956213
- MCA1: null, classical genetics, an increased proportion of cells has more than three vacuoles PMID:20624963
- MCD4: conditional, classical genetics, elevated temperature (38°C) PMID:10069808
- MGA2: null, classical genetics, enlarged cells with 2-3 medium sized vacuoles (fragmentation); present with autophagic tubes, suppre PMID:32077151
- MON1: null, classical genetics, vacuoles are fragmented PMID:19700218; null, classical genetics, multiple small vacuoles PMID:24413168
- MSB3: overexpression, classical genetics PMID:22593206
- NCE102: null, classical genetics, stationary, increased number of fragmented vacuoles with delayed vacuolar fusion; vacuoles are smaller than wt a PMID:33114062
- NHX1: null, classical genetics, 50% reduction in cells with a single vacuole and a concomitant several-fold increase in cells with m PMID:20826459
- OPT2: null, classical genetics, mutant vacuole appeasr as small vesicle-like structures PMID:19767828; null, classical genetics, vacuoles are fragmented PMID:22912585; null, classical genetics, numerous small and fragmented vacuoles PMID:40288644
- PAF1: null, classical genetics PMID:20043226
- PAH1: null, classical genetics, vacuoles are fragmented and deformed, probably because of a block in vacuolar fusion; phenotype cann PMID:22121197
- PCI8: null, classical genetics, enlarged cells containing 2-3 medium sized vacuoles (fragmentation); vacuolar membrane invagination, PMID:32077151
- PCP1: null, classical genetics, increased vacuolar fragmentation PMID:21912603
- PEP12: overexpression, classical genetics PMID:21777356
- PEP3: overexpression, classical genetics PMID:21777356
- PEP4 (proteinase A): null, classical genetics, early stationary phase, vacuoles accumulate multiple small and mixed vesicles in early stationary phase cells PMID:34088313
- PEP5: reduction of function, classical genetics, most cells contained numerous smaller vacuolar organelles rather than a single large one PMID:2676511; null, classical genetics, vacuole is smaller than normal PMID:3524852; null, classical genetics, vacuole fragmentation PMID:26307567
- PEP8: null, classical genetics, prevacuolar compartment (PVC) stained diffusely throughout cytosol as punctate structures generally  PMID:17543551; null, classical genetics, fewer and larger vacuoles than wild type PMID:35466426
- PET9: overexpression, classical genetics, extensive vacuolar fragmentation upon overexpression PMID:42045445
- PEX31: null, classical genetics, high glucose, increased occurrence of large single vacuoles independent of glucose availability, mimicking low glu PMID:41132095; overexpression, classical genetics, low glucose, the overexpressor displays mainly multilobed vacuoles in the presence of high glucose similar to wt  PMID:41132095
- PFA3: null, classical genetics, stress conditions (growth in limiting glucose or in the pres, fragmented vacuoles PMID:16186255; null, classical genetics PMID:16301533
- PFA4 (palmitoyltransferase PFA4): overexpression, classical genetics PMID:21777356
- PHO80: null, classical genetics PMID:12077337; null, classical genetics, increase in vacuolar size PMID:37574219
- PHO81: activation, classical genetics, vacuoles of the mother cell are either normal size or larger than the parent strain, but vacuoles in PMID:8929562; activation, classical genetics, enlarged vacuole in mother cell PMID:20923977
- PHO85: null, classical genetics PMID:12077337
- PIK1: conditional, classical genetics, elevated temperature (37°C), fragmentation of vacuoles PMID:10587649; conditional, classical genetics, elevated temperature (37°C), vacuoles more distorted and fragmented then at 26 deg C PMID:10930462
- PLC1: null, classical genetics, small fragmented vacuoles PMID:15485855
- PMR1: null, classical genetics, multiple lobes or fragmented compartments reversed by addition of amiodarone or CaCl2 PMID:17314395
- PPH3: overexpression, classical genetics PMID:21777356
- PRC1: overexpression, classical genetics PMID:21777356
- PTC1: null, classical genetics, fragmented vacuoles PMID:16973600
- RCR2: null, classical genetics, vacuolar morphology is normal under standard conditions, but normal under standard conditions but va PMID:22912585
- RDI1 (Rdi1p): overexpression, classical genetics, vacuoles are fragmented PMID:21171963
- RER2: reduction of function, classical genetics, elevated temperature (37°C), fragmented vacuoles PMID:9858571
- RPN5: null, classical genetics, enlarged cells containing a single enlarged vacuole PMID:32077151
- RPT1: reduction of function, classical genetics, vacuolar fragmentation phenotype PMID:17183369
- RRI1: null, classical genetics, enlarged cells containing a single enlarged vacuole, more common during autophagy induction; vacuola PMID:32077151; overexpression, classical genetics, enlarged vacuole with nascent tubes PMID:32077151
- RRI2: null, classical genetics, enlarged cells containing a single enlarged vacuole; vacuolar membrane invagination, with a morpholo PMID:32077151
- SAC1: conditional, classical genetics, elevated temperature (38°C), irregularly shaped with numerous membrane invaginations PMID:11514624; null, classical genetics PMID:20043226
- SAN1: overexpression, classical genetics PMID:21777356
- SEC17 (alpha-soluble NSF attachment protein SEC17): repressible, classical genetics, vacuolar fragmentation PMID:16565073
- SEC7: conditional, classical genetics, elevated temperature (38°C), increase in the number of small vacuoles upon heat shock; contrasts with wt cells where vacuolar are PMID:37640758
- SEN1: unspecified, classical genetics, altered morphology, increased number and increased vacuolar acidity PMID:27718307
- SLA1: null, homozygous diploid, elevated temperature (37°C), 20% of cells are heavily vacuolated PMID:8335689
- SNA2: overexpression, classical genetics PMID:21777356
- SNF7: null, classical genetics, ~2.5-fold more membrane than in wild-type; ESCRT-III mutant PMID:22899724
- SOD1: null, classical genetics, vacuoles are fragmented in aerobic but not anaerobic conditions PMID:10488097
- SPT23: null, classical genetics, enlarged cells containing a single enlarged vacuole; present with autophagic tubes, suppressed by su PMID:32077151
- STB3: overexpression, classical genetics PMID:21777356
- STE4: overexpression, classical genetics PMID:21777356
- STP22 (ubiquitin-binding ESCRT-I subunit protein STP22): overexpression, classical genetics PMID:21777356
- STT4: conditional, classical genetics, elevated temperature (37°C), vacuoles fuse and collapse PMID:10930462
- SWT1: overexpression, classical genetics PMID:21777356
- TCB2: null, classical genetics, enlarged vacuoles PMID:15141306
- TLC1: null, classical genetics, senescence-associated increase in vacuolar size; returns to normal after survivor cells appear, main PMID:20057141
- TLG2: null, classical genetics, fragmented vacuoles PMID:19509055
- USO1: conditional, classical genetics, elevated temperature (37°C), fragmented vacuoles PMID:2010462
- VAC14: conditional, classical genetics, elevated temperature (37°C), class III mutant cells contain dramatically enlarged (swollen), unlobed vacuoles in contrast to wt c PMID:9372916; null, classical genetics, dramatically enlarged, unlobed vacuoles relative to the small multilobed vacuoles present in wt cell PMID:16492811; null, classical genetics, grossly enlarged vacuoles PMID:19037259; 6 more
- VAC17: null, classical genetics, vacuole size to cell size ratio increases with replicative age PMID:27151661
- VAC7: reduction of function, classical genetics, class III mutant cells contain dramatically enlarged (swollen), unlobed vacuoles in contrast to wt c PMID:9372916; reduction of function, classical genetics, vacuoles of the mother cell are either normal size or larger than the parent strain, but vacuoles in PMID:8929562; null, classical genetics, dramatically enlarged, unlobed vacuoles relative to the small multilobed vacuoles present in wt cell PMID:16492811
- VAC8: null, classical genetics, daughter cells do not inherit vacuoles; 6% of daughter cells have vacuoles PMID:10888680; null, classical genetics, vacuoles are fragmented PMID:16824055; null, classical genetics, vacuole size to cell size ratio increases with replicative age PMID:27151661
- VAM6: reduction of function, classical genetics, vacuole is fragmented PMID:7593182; overexpression, classical genetics PMID:21777356
- VAM7 (Vam7p): null, classical genetics, mutant vacuole appeasr as small vesicle-like structures PMID:19767828
- VFA1 (Vfa1p): overexpression, classical genetics PMID:21777356
- VMA10: null, classical genetics PMID:12096123
- VMA22: null, classical genetics PMID:12096123
- VPH1: unspecified, classical genetics, vacuolar diameter increased relative to wt PMID:31023825; null, classical genetics, contains fragmented vacuoles with a >2-fold increase in vacuoles per cell section; vacuoles are elec PMID:34342352
- VPS1: reduction of function, classical genetics, most cells contained numerous smaller vacuolar organelles rather than a single large one PMID:2676511; reduction of function, classical genetics, multiple smaller vacuolar organelles; class B vpt mutant PMID:3049619; null, classical genetics, vacuolar compartment consists of static spherical components that are often clustered, in contrast t PMID:30087125; 1 more
- VPS16: null, classical genetics PMID:16436714
- VPS17: reduction of function, classical genetics, multiple smaller vacuolar organelles; class B vpt mutant PMID:3049619; null, classical genetics, prevacuolar compartment (PVC) stained diffusely throughout cytosol as punctate structures generally  PMID:17543551; null, classical genetics PMID:22593205; 1 more
- VPS25: overexpression, classical genetics PMID:21777356
- VPS28: overexpression, classical genetics PMID:21777356
- VPS29: null, classical genetics, prevacuolar compartment (PVC) stained diffusely throughout cytosol as punctate structures generally  PMID:17543551; null, classical genetics, fewer and larger vacuoles than wild type PMID:35466426
- VPS3: overexpression, classical genetics PMID:21777356; reduction of function, classical genetics, enlarged vacuoles PMID:23840658
- VPS33: null, classical genetics, vacuole morphology was monitored using FM4-64 dye PMID:16581797
- VPS34: null, classical genetics, permissive temperature, enlarged vacuoles; delayed emergence of vacuoles in new buds PMID:2247081; conditional, classical genetics, elevated temperature (38.5°C), enlarged vacuoles, with accumulation of prevacuolar compartments and membrane structures PMID:9724630; unspecified, classical genetics, Class D vps phenotype; defect in vacuolar inheritance and acidification PMID:1493335; 1 more
- VPS35: null, classical genetics, prevacuolar compartment (PVC) stained diffusely throughout cytosol as punctate structures generally  PMID:17543551; reduction of function, classical genetics, vacuoles fragmented into multiple compartments PMID:28487947; null, classical genetics, fewer and larger vacuoles than wild type PMID:35466426
- VPS4: null, classical genetics, enlarged vacuoles; appearance of a small compartment adjacent to the vacuole (class E compartment) PMID:9155008; overexpression, classical genetics PMID:21777356; conditional, classical genetics, elevated temperature (38°C), sharp decrease in the quantity of intralumenal vesicles (ILV) and a steep rise in the the number of  PMID:22899724; 1 more
- VPS41 (Vps41p): reduction of function, classical genetics, vacuole is fragmented PMID:7593182; unspecified, classical genetics, multilobed vacuoles PMID:19193765; unspecified, classical genetics, enlarged vacuoles PMID:19193765
- VPS5: reduction of function, classical genetics, most cells contained numerous smaller vacuolar organelles rather than a single large one PMID:2676511; reduction of function, classical genetics, multiple smaller vacuolar organelles; class B vpt mutant PMID:3049619; null, classical genetics, prevacuolar compartment (PVC) stained diffusely throughout cytosol as punctate structures generally  PMID:17543551; 1 more
- VPS51 (Vps51p): null, classical genetics, vacuoles are fragmented PMID:12446664; null, classical genetics PMID:12686613; reduction of function, classical genetics PMID:12686613
- VPS52: null, classical genetics, vacuoles are fragmented PMID:12446664
- VPS53: null, classical genetics, vacuoles are fragmented PMID:12446664; null, classical genetics, vacuolar fragmentation that is partially rescued by myriocin treatment PMID:26357016; reduction of function, classical genetics, vacuolar fragmentation is less than observed in the null mutant PMID:26357016
- VPS54: null, classical genetics, vacuoles are fragmented PMID:12446664; null, classical genetics PMID:16436714; null, classical genetics PMID:20043226
- VPS61: null, classical genetics, prevacuolar compartment (PVC) stained diffusely throughout cytosol as punctate structures generally  PMID:17543551
- VPS65: null, classical genetics, prevacuolar compartment (PVC) stained diffusely throughout cytosol as punctate structures generally  PMID:17543551
- VPS8: reduction of function, classical genetics, enlarged vacuoles PMID:23840658
- VPS9 (guanine nucleotide exchange factor VPS9): null, classical genetics, single, enlarged vacuole typical of class D vps mutants PMID:8628304
- VRP1: null, classical genetics, vacuole fusion; decreased in vitro to 20% of wild-type levels, and decreased in vivo PMID:15254266
- VTC1: overexpression, classical genetics PMID:21777356; null, classical genetics, fragmented vacuoles PMID:27252384
- VTC4: null, classical genetics, fragmented vacuoles PMID:27252384; reduction of function, classical genetics, fragmented vacuoles PMID:27252384; overexpression, classical genetics, vacuoles are fragmented into 2-5 small vacuoles per cell PMID:37574219
- VTC5 (Vtc5p): overexpression, classical genetics, increase in vacuolar size and decrease in acidity PMID:37574219
- VTH1: overexpression, classical genetics PMID:21777356
- YBL094C: overexpression, classical genetics PMID:21777356
- YBR071W: overexpression, classical genetics PMID:21777356
- YCK3: null, classical genetics, salt stress, increased vacuolar fusion; decreased vacuolar inheritance PMID:15684030; overexpression, classical genetics, decreased vacuole fusion PMID:15684030
- YDC1: overexpression, classical genetics, fragmented vacuoles PMID:18500447
- YDL162C: overexpression, classical genetics PMID:21777356
- YDR514C: overexpression, classical genetics PMID:21777356
- YDR541C: overexpression, classical genetics PMID:21777356
- YFL031C-A: overexpression, classical genetics PMID:21777356
- YGL052W: overexpression, classical genetics PMID:21777356
- YGR204C-A: overexpression, classical genetics PMID:21777356
- YHC3: overexpression, classical genetics PMID:21777356
- YHR112C: overexpression, classical genetics PMID:21777356
- YIL089W: overexpression, classical genetics PMID:21777356
- YKL222C: overexpression, classical genetics PMID:21777356
- YKR041W (uncharacterized protein): overexpression, classical genetics PMID:21777356
- YOL159C-A: overexpression, classical genetics PMID:21777356
- YOR309C: overexpression, classical genetics PMID:21777356
- YOR314W: overexpression, classical genetics PMID:21777356
- YPK1: overexpression, classical genetics PMID:21777356
- YPT52: overexpression, classical genetics PMID:21777356
- YPT6: null, classical genetics, vacuole fragmentation increased PMID:20841378; overexpression, classical genetics, severely fragmented vacuoles PMID:24924636
- YPT7: null, classical genetics, vacuoles are fragmented PMID:19700218; null, classical genetics, 3-fold increase in the number of multivesicular bodies (MVBs); enlarged multivesicular bodies (MVBs) PMID:22899724; null, classical genetics PMID:22593205; 1 more

Child terms with annotated genes: vacuolar morphology: abnormal (sodium chloride) (2593); vacuolar morphology: abnormal (paraquat) (1); vacuolar morphology: abnormal (potassium hydroxide) (2); vacuolar morphology: abnormal (fludioxonil) (1); vacuolar morphology: abnormal (benomyl) (1); vacuolar morphology: abnormal (4-oxopentanoic acid) (1); vacuolar morphology: abnormal (catechol) (1); vacuolar morphology: abnormal (sirolimus) (1)
